Organism: Homo sapiens
Source: Human Phenotype Ontology gene annotations

Genes with this phenotype in their diseases (64):
- ABCD1 (ATP binding cassette subfamily D member 1): Adrenomyeloneuropathy (ORPHA:139399, occasional)
- ADH1C (alcohol dehydrogenase 1C (class I), gamma polypeptide): late-onset Parkinson disease (OMIM:168600)
- ALDH18A1 (aldehyde dehydrogenase 18 family member A1): Autosomal dominant spastic paraplegia type 9A (ORPHA:447753, occasional); hereditary spastic paraplegia 9A (OMIM:601162, 4/16)
- ALMS1 (ALMS1 centrosome and basal body associated protein): Alström syndrome (ORPHA:64, occasional)
- ATL1 (atlastin GTPase 1): Autosomal dominant spastic paraplegia type 3 (ORPHA:100984, occasional); hereditary spastic paraplegia 3A (OMIM:182600)
- ATP13A2 (ATPase cation transporting 13A2): autosomal recessive spastic paraplegia type 78 (OMIM:617225, 2/5)
- ATP1A3 (ATPase Na+/K+ transporting subunit alpha 3): cerebellar ataxia-areflexia-pes cavus-optic atrophy-sensorineural hearing loss syndrome (OMIM:601338, 1/10)
- ATXN10 (ataxin 10): Spinocerebellar ataxia type 10 (ORPHA:98761, occasional); spinocerebellar ataxia type 10 (OMIM:603516)
- ATXN2 (ataxin 2): late-onset Parkinson disease (OMIM:168600)
- ATXN3 (ataxin 3): late-onset Parkinson disease (OMIM:168600)
- ATXN8OS (ATXN8 opposite strand lncRNA): late-onset Parkinson disease (OMIM:168600)
- B4GALNT1 (beta-1,4-N-acetyl-galactosaminyltransferase 1): hereditary spastic paraplegia 26 (OMIM:609195, occasional)
- CACNA1G (calcium voltage-gated channel subunit alpha1 G): Spinocerebellar ataxia type 42 (ORPHA:458803, frequent); spinocerebellar ataxia type 42 (OMIM:616795, 4/14)
- CMPK2 (cytidine/uridine monophosphate kinase 2): Bilateral striopallidodentate calcinosis (ORPHA:1980, occasional)
- COQ2 (coenzyme Q2, polyprenyltransferase): multiple system atrophy (OMIM:146500)
- CPT1C (carnitine palmitoyltransferase 1C): Autosomal dominant spastic paraplegia type 73 (ORPHA:444099, frequent)
- EIF2AK1 (eukaryotic translation initiation factor 2 alpha kinase 1): leukoencephalopathy, motor delay, spasticity, and dysarthria syndrome (OMIM:618878, 1/1)
- FA2H (fatty acid 2-hydroxylase): hereditary spastic paraplegia 35 (OMIM:612319)
- FXN (frataxin): Friedreich ataxia (ORPHA:95, frequent)
- GBA1 (glucosylceramidase beta 1): late-onset Parkinson disease (OMIM:168600)
- GNB2 (G protein subunit beta 2): neurodevelopmental disorder with hypotonia and dysmorphic facies (OMIM:619503, 1/12)
- HPDL (4-hydroxyphenylpyruvate dioxygenase like): spastic paraplegia 83, autosomal recessive (OMIM:619027, 1/5)
- HSPD1 (heat shock protein family D (Hsp60) member 1): hereditary spastic paraplegia 13 (OMIM:605280); Autosomal dominant spastic paraplegia type 13 (ORPHA:100994, occasional)
- JAM2 (junctional adhesion molecule 2): Bilateral striopallidodentate calcinosis (ORPHA:1980, occasional)
- KCNC3 (potassium voltage-gated channel subfamily C member 3): Spinocerebellar ataxia type 13 (ORPHA:98768, occasional)
- KIF5A (kinesin family member 5A): Autosomal dominant spastic paraplegia type 10 (ORPHA:100991, frequent); hereditary spastic paraplegia 10 (OMIM:604187, 2/4)
- KPNA3 (karyopherin subunit alpha 3): Autosomal dominant spastic paraplegia type 37 (ORPHA:171612, occasional)
- LMNB1 (lamin B1): Adult-onset autosomal dominant leukodystrophy (ORPHA:99027, occasional)
- LRIG2 (leucine rich repeats and immunoglobulin like domains 2): urofacial syndrome 2 (OMIM:615112, 4/5)
- LRRC7 (leucine rich repeat containing 7): autosomal dominant intellectual developmental disorder 77 (OMIM:621415, 1/3)
- MAPT (microtubule associated protein tau): late-onset Parkinson disease (OMIM:168600)
- MARS2 (methionyl-tRNA synthetase 2, mitochondrial): spastic ataxia 3 (OMIM:611390, 26/54); Autosomal recessive spastic ataxia with leukoencephalopathy (ORPHA:314603, frequent)
- MED27 (mediator complex subunit 27): neurodevelopmental disorder with spasticity, cataracts, and cerebellar hypoplasia (OMIM:619286, 2/14)
- MT-TT (mitochondrially encoded tRNA threonine): late-onset Parkinson disease (OMIM:168600)
- MYORG (myogenesis regulating glycosidase): Bilateral striopallidodentate calcinosis (ORPHA:1980, occasional)
- NAA60 (N-alpha-acetyltransferase 60, NatF catalytic subunit): Bilateral striopallidodentate calcinosis (ORPHA:1980, occasional)
- NIPA1 (NIPA magnesium transporter 1): hereditary spastic paraplegia 6 (OMIM:600363)
- NR4A2 (nuclear receptor subfamily 4 group A member 2): late-onset Parkinson disease (OMIM:168600)
- PDGFB (platelet derived growth factor subunit B): Bilateral striopallidodentate calcinosis (ORPHA:1980, occasional)
- PDGFRB (platelet derived growth factor receptor beta): Bilateral striopallidodentate calcinosis (ORPHA:1980, occasional)
- PI4KA (phosphatidylinositol 4-kinase alpha): hereditary spastic paraplegia 84 (OMIM:619621, 1/2)
- PINK1 (PTEN induced kinase 1): autosomal recessive early-onset Parkinson disease 6 (OMIM:605909)
- PLP1 (proteolipid protein 1): Pelizaeus-Merzbacher spectrum disorder (OMIM:312080, 1/1)
- PNPT1 (polyribonucleotide nucleotidyltransferase 1): Spinocerebellar ataxia type 25 (ORPHA:101111, frequent)
- RAB32 (RAB32, member RAS oncogene family): Parkinson disease 26, autosomal dominant, susceptibility to (OMIM:620923, 2/2)
- REEP1 (receptor accessory protein 1): hereditary spastic paraplegia 31 (OMIM:610250, occasional)
- RRP12 (ribosomal RNA processing 12 homolog): Bilateral striopallidodentate calcinosis (ORPHA:1980, occasional)
- RTN2 (reticulon 2): hereditary spastic paraplegia 12 (OMIM:604805); Autosomal dominant spastic paraplegia type 12 (ORPHA:100993, frequent); neuronopathy, distal hereditary motor, autosomal recessive 11, with spasticity (OMIM:620854, 2/13)
- SACS (sacsin molecular chaperone): Charlevoix-Saguenay spastic ataxia (OMIM:270550, 12/18)
- SLC20A2 (solute carrier family 20 member 2): Bilateral striopallidodentate calcinosis (ORPHA:1980, occasional)
- SNCA (synuclein alpha): autosomal dominant Parkinson disease 1 (OMIM:168601)
- SNCAIP (synuclein alpha interacting protein): late-onset Parkinson disease (OMIM:168600)
- SPART (spartin): Troyer syndrome (OMIM:275900)
- SPAST (spastin): Autosomal dominant spastic paraplegia type 4 (ORPHA:100985, frequent); hereditary spastic paraplegia 4 (OMIM:182601)
- SPG11 (SPG11 vesicle trafficking associated, spatacsin): hereditary spastic paraplegia 11 (OMIM:604360)
- SPG7 (SPG7 matrix AAA peptidase subunit, paraplegin): Spastic paraplegia type 7 (ORPHA:99013, frequent); hereditary spastic paraplegia 7 (OMIM:607259); Primary lateral sclerosis (ORPHA:35689, frequent)
- TBP (TATA-box binding protein): late-onset Parkinson disease (OMIM:168600)
- TPP1 (tripeptidyl peptidase 1): autosomal recessive spinocerebellar ataxia 7 (OMIM:609270, 1/6)
- TRPV4 (transient receptor potential cation channel subfamily V member 4): Charcot-Marie-Tooth disease axonal type 2C (OMIM:606071)
- TTPA (alpha tocopherol transfer protein): Ataxia with vitamin E deficiency (ORPHA:96, occasional)
- UBAP1 (ubiquitin associated protein 1): Autosomal dominant spastic paraplegia type 12 (ORPHA:100993, frequent); spastic paraplegia 80, autosomal dominant (OMIM:618418, 11/30)
- WASHC5 (WASH complex subunit 5): hereditary spastic paraplegia 8 (OMIM:603563, 8/10); Autosomal dominant spastic paraplegia type 8 (ORPHA:100989, frequent)
- XPR1 (xenotropic and polytropic retrovirus receptor 1): Bilateral striopallidodentate calcinosis (ORPHA:1980, occasional)
- ZFYVE26 (zinc finger FYVE-type containing 26): hereditary spastic paraplegia 15 (OMIM:270700)

Genes in whose patients this phenotype was looked for and not seen (1):
- PNPT1 : spinocerebellar ataxia type 25 (OMIM:608703, 0/3)

Phenotype: Urinary urgency
Urge incontinence is the strong, sudden need to urinate.
Identifier: HP:0000012
Synonyms: Overactive bladder; Urgent micturition
Parent terms: is a Functional abnormality of the bladder
